# GO0010460 positive regulation of heart rate

Organism: Mus musculus
Source: miEAA, miRWalk GO mature

microRNAs (5):
- mmu-miR-17-5p
- mmu-miR-301b-3p
- mmu-miR-324-3p
- mmu-miR-425-5p
- mmu-miR-9-5p
